Organism: Caenorhabditis elegans
Source: Gene Ontology annotations
Aspect: molecular function
Evidence codes: IBA biological aspect of ancestor; IEA electronic annotation

Genes annotated directly (1):
- fecl-1 (FErroChelatase-Like): enables, IEA; IBA

GO term: protoporphyrin ferrochelatase activity
Catalysis of the reaction: heme B (protoheme) + H+ = Fe(2+) + protoporphyrin IX.
Identifier: GO:0004325
Synonyms: ferro-protoporphyrin chelatase activity; protoheme ferro-lyase (protoporphyrin-forming); protoheme ferro-lyase activity; protoheme ferrolyase activity
Parent terms: is a lyase activity
